Organism: Homo sapiens
Source: Harmonizome dataset DisGeNET Gene-Disease Associations
Set type: disease
Association: gene-disease associations curated from genetic association studies
Measurement: genetic association by data aggregation from genome-wide association and other genetic association studies

Genes (11):
CDKL5, CHD2, PMP22, POMC, RAPGEF2, SAMD12, SCN1A, SCN9A, SLC25A22, STXBP1, TNRC6A

Set: Myoclonic Encephalopathy
Link: https://www.disgenet.org/browser/0/1/0/C0438414
